Gene set: Pituitary Diseases
Species: Homo sapiens
Database: Harmonizome dataset CTD Gene-Disease Associations
Link: http://ctdbase.org/detail.go?type=disease&acc=MESH:D010900
Set type: disease
Association: gene-disease associations by manual literature curation
Measurement: association by literature curation

Genes (28):
LEPR, TGFB1, LHB, TNF, IGF1, IGFBP3, FSHB, WNT4, MYC, CASP3, TNFSF10, SOX9, KIT, PRL, PIM1, BDNF, HSF1, ELF5, MAPK3, HOXA10, MAPK1, INHBA, TSC22D1, IL6, PRLR,
SOD3, VCAM1, AKT1
